Organism: Mus musculus
Source: PanglaoDB
Organ: Bone
Germ layer: Mesoderm

Canonical markers (85):
- Abcg2 (ATP binding cassette subfamily G member 2 (Junior blood group))
- Ace (angiotensin I converting enzyme)
- Adgrg1 (adhesion G protein-coupled receptor G1)
- Aldh1a1 (aldehyde dehydrogenase family 1, subfamily A1)
- Angpt1 (angiopoietin 1)
- Anpep (alanyl aminopeptidase, membrane)
- Apc (APC, WNT signaling pathway regulator)
- Arid3a (AT-rich interaction domain 3A)
- Baalc (brain and acute leukemia, cytoplasmic)
- Bmi1 (Bmi1 proto-oncogene, polycomb ring finger)
- Cd33 (CD33 molecule)
- Cd34 (CD34 antigen)
- Cd44 (CD44 antigen)
- Cd48 (CD48 antigen)
- Cdcp1 (CUB domain containing protein 1)
- Cdh2 (cadherin 2)
- Ctnnal1 (catenin alpha like 1)
- Cxcr4 (C-X-C motif chemokine receptor 4)
- Dnmt3b (DNA methyltransferase 3B)
- Egr1 (early growth response 1)
- Egr3 (early growth response 3)
- Elf1 (E74 like ETS transcription factor 1)
- Hlf (HLF transcription factor, PAR bZIP family)
- Erg (ETS transcription factor)
- Esam (endothelial cell-specific adhesion molecule)
- Fgd5 (FYVE, RhoGEF and PH domain containing 5)
- Flt3 (FMS-like tyrosine kinase 3)
- G0s2 (G0/G1 switch gene 2)
- Gata2 (GATA binding protein 2)
- Gata3 (GATA binding protein 3)
- Gfi1 (growth factor independent 1 transcription repressor)
- Gfi1b (growth factor independent 1B)
- Gjb1 (gap junction protein, beta 1)
- Gnl3 (guanine nucleotide binding protein nucleolar 3)
- Gpr171 (G protein-coupled receptor 171)
- Hhex (hematopoietically expressed homeobox)
- Hlx (H2.0-like homeobox)
- Hmgb3 (high mobility group box 3)
- Hoxb5 (homeobox B5)
- Il3ra (interleukin 3 receptor, alpha chain)
- Itga2b (integrin alpha 2b)
- Itga4 (integrin alpha 4)
- Itga6 (integrin alpha 6)
- Kit (Kit proto-oncogene receptor tyrosine kinase)
- Lyl1 (lymphoblastomic leukemia 1)
- Maff (Maf bZIP transcription factor F)
- Mecom (MDS1 and EVI1 complex locus)
- Meis1 (Meis homeobox 1)
- Mgst1 (microsomal glutathione S-transferase 1)
- Mpl (Mpl proto-oncogene, thrombopoietin receptor)
- Myadm (myeloid-associated differentiation marker)
- Mycn (Mycn proto-oncogene, bHLH transcription factor)
- Myct1 (myc target 1)
- Ncor2 (nuclear receptor co-repressor 2)
- Neo1 (neogenin)
- Nfe2 (nuclear factor, erythroid derived 2)
- Nkx2-3 (NK2 homeobox 3)
- Nkx3-1 (NK3 homeobox 1)
- Notch1 (notch 1)
- Notch2 (notch 2)
- Pbx2 (pre B cell leukemia homeobox 2)
- Pitx2 (paired-like homeodomain transcription factor 2)
- Plxdc2 (plexin domain containing 2)
- Prnp (prion protein)
- Procr (protein C receptor, endothelial)
- Prom1 (prominin 1)
- Ptprc (protein tyrosine phosphatase receptor type C)
- Ptpre (protein tyrosine phosphatase receptor type E)
- Ptprs (protein tyrosine phosphatase receptor type S)
- Rgs18 (regulator of G-protein signaling 18)
- Robo4 (roundabout guidance receptor 4)
- Runx1 (runt related transcription factor 1)
- Slamf1 (signaling lymphocytic activation molecule family member 1)
- Spn (sialophorin)
- Taf7 (TATA-box binding protein associated factor 7)
- Tal1 (T cell acute lymphocytic leukemia 1)
- Tek (TEK receptor tyrosine kinase)
- Tet2 (tet methylcytosine dioxygenase 2)
- Tgfb2 (transforming growth factor, beta 2)
- Thsd1 (thrombospondin, type I, domain 1)
- Thy1 (thymus cell antigen 1, theta)
- Tlr2 (toll-like receptor 2)
- Trpc6 (transient receptor potential cation channel, subfamily C, member 6)
- Txnip (thioredoxin interacting protein)
- Vwf (Von Willebrand factor)

Cell type: Hematopoietic stem cells
